# progesterone secretion

Organism: Homo sapiens
Source: miEAA, miRPathDB GO Biological process mature

microRNAs (1):
- hsa-miR-148b-3p
